# CDK5 (cyclin dependent kinase 5)

Organism: Homo sapiens
Source: KEA3, STRING.bind library
Content: physical partners from STRING

Interacting proteins (86):
- ABL1 (ABL proto-oncogene 1, non-receptor tyrosine kinase)
- AKT1 (AKT serine/threonine kinase 1)
- APEX1 (apurinic/apyrimidinic endodeoxyribonuclease 1)
- BACE1 (beta-secretase 1)
- BDNF (brain derived neurotrophic factor)
- C2CD5 (C2 calcium dependent domain containing 5)
- CABLES1 (Cdk5 and Abl enzyme substrate 1)
- CABLES2 (Cdk5 and Abl enzyme substrate 2)
- CACNA1C (calcium voltage-gated channel subunit alpha1 C)
- CAMKV (CaM kinase like vesicle associated)
- CCNA2 (cyclin A2)
- CCNB1 (cyclin B1)
- CCNB2 (cyclin B2)
- CCND2 (cyclin D2)
- CCND3 (cyclin D3)
- CCNE1 (cyclin E1)
- CCNG1 (cyclin G1)
- CCT2 (chaperonin containing TCP1 subunit 2)
- CCT3 (chaperonin containing TCP1 subunit 3)
- CCT4 (chaperonin containing TCP1 subunit 4)
- CCT5 (chaperonin containing TCP1 subunit 5)
- CCT6A (chaperonin containing TCP1 subunit 6A)
- CCT7 (chaperonin containing TCP1 subunit 7)
- CCT8 (chaperonin containing TCP1 subunit 8)
- CDK1 (cyclin dependent kinase 1)
- CDK16 (cyclin dependent kinase 16)
- CDK18 (cyclin dependent kinase 18)
- CDK2 (cyclin dependent kinase 2)
- CDK3 (cyclin dependent kinase 3)
- CDK4 (cyclin dependent kinase 4)
- CDK5R1 (cyclin dependent kinase 5 regulatory subunit 1)
- CDK5R2 (cyclin dependent kinase 5 regulatory subunit 2)
- CDK6 (cyclin dependent kinase 6)
- CDK7 (cyclin dependent kinase 7)
- CDK8 (cyclin dependent kinase 8)
- CDKN1A (cyclin dependent kinase inhibitor 1A)
- CDKN1B (cyclin dependent kinase inhibitor 1B)
- CHN1 (chimerin 1)
- CHORDC1 (cysteine and histidine rich domain containing 1)
- CRMP1 (collapsin response mediator protein 1)
- DCLK3 (doublecortin like kinase 3)
- DIS3 (DIS3 exosome endoribonuclease and 3'-5' exoribonuclease)
- DISC1 (DISC1 scaffold protein)
- DNMT1 (DNA methyltransferase 1)
- DPYSL2 (dihydropyrimidinase like 2)
- DPYSL3 (dihydropyrimidinase like 3)
- DPYSL4 (dihydropyrimidinase like 4)
- DPYSL5 (dihydropyrimidinase like 5)
- EPHA4 (EPH receptor A4)
- FIBP (FGF1 intracellular binding protein)
- FYN (FYN proto-oncogene, Src family tyrosine kinase)
- GLI3 (GLI family zinc finger 3)
- GLUD1 (glutamate dehydrogenase 1)
- GORASP2 (golgi reassembly stacking protein 2)
- GRIN2B (glutamate ionotropic receptor NMDA type subunit 2B)
- HTT (huntingtin)
- KCNMA1 (potassium calcium-activated channel subfamily M alpha 1)
- LMTK2 (lemur tail kinase 2)
- MYC (MYC proto-oncogene, bHLH transcription factor)
- NES (nestin)
- NOS1 (nitric oxide synthase 1)
- NRP1 (neuropilin 1)
- NRP2 (neuropilin 2)
- NTRK1 (neurotrophic receptor tyrosine kinase 1)
- NTRK2 (neurotrophic receptor tyrosine kinase 2)
- NTRK3 (neurotrophic receptor tyrosine kinase 3)
- ODF1 (outer dense fiber of sperm tails 1)
- PLXNA1 (plexin A1)
- PLXNA2 (plexin A2)
- PLXNA3 (plexin A3)
- PLXNA4 (plexin A4)
- PRCC (proline rich mitotic checkpoint control factor)
- SARNP (SAP domain containing ribonucleoprotein)
- SEMA3A (semaphorin 3A)
- SEPTIN11 (septin 11)
- SEPTIN7 (septin 7)
- SFN (stratifin)
- SH3GLB1 (SH3 domain containing GRB2 like, endophilin B1)
- SIRT2 (sirtuin 2)
- SOX6 (SRY-box transcription factor 6)
- STIP1 (stress induced phosphoprotein 1)
- SUB1 (SUB1 regulator of transcription)
- TCP1 (t-complex 1)
- TMEM94 (transmembrane protein 94)
- TP53 (tumor protein p53)
- YBX3 (Y-box binding protein 3)
